Organism: Mus musculus
Source: MSigDB 2026.2.Mm, Mammalian Phenotype Ontology

Members (39):
- Adipor2 (adiponectin receptor 2)
- Aqp7 (aquaporin 7)
- Glis3 (GLIS family zinc finger 3)
- Nkx6-1 (NK6 homeobox 1)
- Akt2 (Akt serine/threonine kinase 2)
- Irs2 (insulin receptor substrate 2)
- Col5a3 (collagen, type V, alpha 3)
- Mir375 (microRNA 375)
- Neurog3 (neurogenin 3)
- Onecut1 (one cut domain, family member 1)
- Ildr2 (immunoglobulin-like domain containing receptor 2)
- Zfp800 (zinc finger protein 800)
- Wfs1 (wolframin ER transmembrane glycoprotein)
- Cacna1d (calcium channel, voltage-dependent, L type, alpha 1D subunit)
- Mnx1 (motor neuron and pancreas homeobox 1)
- Neurod1 (neurogenic differentiation 1)
- Sstr5 (somatostatin receptor 5)
- Rasgrf1 (RAS protein-specific guanine nucleotide-releasing factor 1)
- Manf (mesencephalic astrocyte-derived neurotrophic factor)
- Nkx2-2 (NK2 homeobox 2)
- Sec23b (SEC23 homolog B, COPII coat complex component)
- Fgf10 (fibroblast growth factor 10)
- Insm1 (insulinoma-associated 1)
- Pax6 (paired box 6)
- Pax4 (paired box 4)
- Lep (leptin)
- Sec61a1 (SEC61 translocon subunit alpha 1)
- Ins2 (insulin II)
- Kcnh6 (potassium voltage-gated channel, subfamily H (eag-related), member 6)
- Cyb5r4 (cytochrome b5 reductase 4)
- Pdx1 (pancreatic and duodenal homeobox 1)
- Prf1 (perforin 1 (pore forming protein))
- Eif2ak3 (eukaryotic translation initiation factor 2 alpha kinase 3)
- Dnajc3 (DnaJ heat shock protein family (Hsp40) member C3)
- Hnf1a (HNF1 homeobox A)
- Dach1 (dachshund family transcription factor 1)
- Pcsk2 (proprotein convertase subtilisin/kexin type 2)
- Hprt1 (hypoxanthine phosphoribosyltransferase 1)
- Insl5 (insulin-like 5)

Set: MP_DECREASED_PANCREATIC_BETA_CELL_NUMBER
fewer than normal number of the cells of the pancreas that secrete insulin
Exact source: MP:0003339
